Organism: Homo sapiens
Source: MSigDB 2026.2.Hs, GO molecular function

Members (5):
MTHFD1, ATIC, GCH1, MTHFD2, MTHFD2L

Gene list: GOMF_CYCLOHYDROLASE_ACTIVITY
cyclohydrolase activity
Exact source: GO:0019238
